Yellow fever virus non-structural protein NS2b
Homo sapiens, Enrichr library Virus-Host PPI P-HIPSTer 2020

Set type: human proteins that interact, or are predicted to interact, with a virus or viral protein
Resource: http://phipster.org/

Genes (9):
YWHAZ, YWHAQ, YWHAB, SFN, YWHAH, B2M, YWHAE, YWHAG, EP300
